# coniferyl-aldehyde dehydrogenase [NAD(P)+] activity

Organism: Arabidopsis thaliana
Source: Gene Ontology annotations
Aspect: molecular function
Evidence codes: IDA direct assay

Catalysis of the reaction: coniferyl aldehyde + H2O + NAD(P)+ = ferulate + NAD(P)H + H+.

Genes annotated directly (1):
- ALDH2C4 (aldehyde dehydrogenase 2C4): enables, IDA PMID:14729911

Identifier: GO:0050269
Parent terms: is a aldehyde dehydrogenase [NAD(P)+] activity
